Organism: Homo sapiens
Source: Harmonizome dataset CTD Gene-Disease Associations (part 2 of 3)
Set type: disease
Association: gene-disease associations by manual literature curation
Measurement: association by literature curation

Genes, continued:
CISH, ACAT1, KYAT1, SLC23A2, WFDC2, MT1F, HYOU1, PRODH, MSN, CHORDC1, SLC25A10, PLN, PDE4D, LNPEP, SYT1, RSRC2, EFHD2, CAMK2G, MIR34A, PMM1, MPZL1, BAG2, LPP, PITX2, ELF1,
LRBA, RTKN, FAM13A, SRD5A1, DNAJC3, PSMD12, ANP32A, ENTPD5, PXN, LOXL1, CEP55, TES, SORL1, FGG, WNT1, ASTN2, NOTCH4, LSM6, MRPL16, KLF1, MYCL, ANGPTL6, CLASP2, CYP4B1, TIMM8A,
OSBPL8, SLC6A2, SEPTIN6, AP1B1, SERTAD4, CKM, SOCS6, TGIF1, NDUFA3, KCNJ3, SLC25A33, PPIC, EXT1, MAP7, LIMCH1, F11, KIF4A, MGAT2, CDC14B, ARL4C, MYO1E, PPP1R2, HEXA, SLBP, CCN4,
NRN1, KLF13, SNRK, CBFB, SPDL1, HOXA1, ADORA3, PSMD1, BAMBI, PLS3, AXIN2, IVL, EIF4A1, KL, GOT2, APOC3, MGST3, ACLY, ACSF3, EN1, MPP3, PFDN2, SLC2A14, RNF183, PSMB2,
MB, NCOA7, TMSB4X, SERINC2, MMP11, SMC4, TAX1BP3, MX2, SARS1, CROT, EIF2AK2, SPRY2, NREP, FOLR1, LCAT, SLC17A2, TRPM6, NTNG1, NDUFB4, RAB24, KCNMB4, TTL, ZDHHC14, MRPL4, PDZK1IP1,
ARID4A, IL27RA, CABYR, TMEM47, ANO3, ITGA6, AOX1, CHKA, H3-3B, AK1, CALD1, TNFAIP8, KIF20B, ASPH, PSMC2, PRMT1, CSRP2, SRSF2, E2F2, FMO2, TMSB15B, SLK, TRIM24, INA, GPR137B,
MAPRE1, GJA4, MBNL1, AKAP1, RHOBTB1, PAK3, PNPLA8, DAP3, FBN1, CTSK, MYCN, SELL, AKR7A3, OGT, DRD4, PTGIS, AK2, SLC7A2, POLD1, KRT80, COBLL1, SLC6A20, TMEM50B, NODAL, BAG5,
PDE8A, POLR1H, SNRNP25, CYP2U1, TRIM14, MTDH, RANBP2, BLCAP, SLC4A8, NEUROG1, CMSS1, TMEM125, SCMH1, RFXAP, IL2RA, PLIN2, COX6A1, HTR2A, NTSR1, PGM3, NCEH1, MYH11, NUP58, RAB30, MAP3K14,
KNTC1, HNRNPR, DLL1, MOGAT1, YARS1, MAG, MEX3B, YWHAG, MTUS1, NFATC1, ADK, USP2, NCOR1, MYB, DRD3, PYCARD, ITGA1, KCTD12, HILPDA, FOXP1, WDHD1, PTPN3, MYL2, MYO1B, SNAP25,
LBH, PSMC4, CABLES1, GSPT1, PRKCI, BEX1, PLCD4, LRRK2, GRIK1, PLAAT4, SLC25A24, SOX13, DNER, RNF213, LYSMD2, ARID4B, ABHD11, KIFAP3, PANK3, AKR1C3, DCLK1, LUM, IER2, NKAIN1, HLA-F,
CEP128, TSN, FAM117A, PPP2R3C, NDUFA8, RALGPS1, TAF11, FUBP1, RASL11B, IL4R, ACBD3, CMPK2, MEST, RIGI, MID1IP1, AJUBA, CRY1, NSF, SPC24, SMAD7, DIO1, TACR1, PSMB8, FKBP14, MRPL18,
ARHGAP24, GNA11, ARPC4, WARS1, COL5A2, TRAF1, CXCL6, NAGK, PPP4R3B, SLC30A5, PEX13, IFT25, ALDH7A1, TMEM14A, PEX3, CERT1, LAMTOR2, EMILIN2, SMPX, HMG20B, ZNF552, AP4S1, UHRF1, NGFR, SH3KBP1,
NFYB, COX6A2, RPL5, BSCL2, DACT1, TFAP2C, GLB1, APOH, DHODH, GGH, TNFSF4, FGL1, CD274, GAS7, CLGN, L1CAM, DTYMK, PPM1B, PPM1A, ELOVL3, AKR1C1, PC, ERCC2, KRT5, DFFA,
PSMA2, HTR7, CBR1, KIFC3, AMOTL2, SCAF11, MPZL2, RUFY3, AGPAT4, UCHL5, CTDSPL, TLN1, MPP7, EIF1AX, SBNO1, TINAGL1, ARAP2, LDHD, ZIC1, BAZ2B, TIMM13, PRPSAP1, SIAH2, CAMK2B, NOG,
CSF2RB, RSAD2, FZD4, EI24, TCF3, PRSS23, OSMR, HEPH, MTTP, GLS2, SLCO3A1, BLNK, SEPHS2, FXYD7, SCUBE2, ZNF148, GAL3ST1, MORC4, TTYH2, CRYBG2, RAB26, AVEN, ATG10, BTAF1, DNAJC6,
MTMR9, SHPRH, IGF2, HAL, BTN2A2, ZNF589, ACADVL, TMSB10, LCK, CSNK2A1, POSTN, ATR, ITGAL, XRCC6, PLOD3, NSD2, RGCC, RORC, MMUT, RBM39, NME4, IDO1, SPARCL1, PPP1CA, NCAPD2,
ABCG1, PLG, VPS13A, PDSS1, GAS2L3, ADNP, GP1BB, TCF21, REEP3, ATP6V1C1, SBK1, CEP57, LARP6, CAMK1D, FABP6, GABRA5, SLC30A2, YES1, ZCCHC2, HECA, MBNL3, PRKAG2, PIP5K1B, GAMT, HSD17B7,
SLC8A1, IL23A, ITGA7, HDAC4, SKAP2, LAMP3, TRAF4, RHEB, KCNE1, ABCC9, TRAP1, INKA2, SP8, GOLGA8A, MIR15B, AFAP1L2, EFCAB7, HSPB9, GTF3A, GRM6, MAST4, GPR107, B3GALNT2, OSBPL5, ACVR1B,
RNF113A, NR1D1, PAH, CGA, TRIP13, IFT88, NFATC2, SEC14L2, RFC1, AUTS2, BLVRA, LIMK2, EPSTI1, NOVA1, RHPN2, RGL1, PATJ, CCRL2, RRAGD, IL9, PLEKHA5, TIFA, OPLAH, STX1A, INHBE,
GSDME, SERPINB9, SERPINA6, IFI44, MAPK13, NR2F6, SP3, CRK, CA12, POLA2, CD4, DNM1L, SYK, RUNX3, GLI2, BMP6, RUNX1, JAG1, IL24, ALDH3A2, ALDH1A3, OSGIN1, LTB, H6PD, PLD2,
COL6A2, DSP, DSC2, HNRNPK, STEAP4, CBL, ADH5, SOX11, ZEB2, ARPC1B, KDELR3, CLDN7, HOXA5, KDM2B, ERCC3, PKD2, GGPS1, CLK4, RHBDF2, PIN1, PIK3R2, CIT, EIF4G3, PDLIM4, NELL2,
NDUFV1, SRPK1, GNRH1, UNKL, SLC75A1, SWAP70, TAF5, FITM2, AMDHD2, OGFOD1, BLOC1S2, ZBTB24, CHML, SBF2, SIRT4, UNC13C, ZBTB2, ARAP3, FAM171A1, TOR1AIP2, ARMC8, CNR2, HK1, XPA, SREBF2,
RTN4, RNASE4, MT-CO1, PRKAR2B, PCSK6, FZD7, TPP1, CRIP1, PTMS, SLCO4A1, CASP10, RARB, PFKP, ABCG8, TUBB6, GHRL, RCAN1, ALPP, TMEM163, FOXN3, EOMES, DNPH1, IFI35, SLC38A1, THNSL2,
SH3BGRL, TROAP, PTPRZ1, ATP5PF, PPP2R1B, ABHD1, TNRC6A, CAPZB, MN1, SLC35D1, IRF2, SASH1, PCCB, KDM4B, CREB5, ZBTB35, MIR497, ZNF195, ITGB3, DCT, NFKBIE, BASP1, MT1H, LASP1, TM4SF1,
IFITM3, MT-CO2, NEDD4, KRT10, UBD, MDH1, VPS13C, PDSS2, ZNF652, CD247, RFLNB, HOOK1, ICAM3, CEP350, RASGEF1B, NIFK, SYTL5, RNF149, FAM171B, WRN, REPIN1, AGFG2, PIGC, ARHGEF39, SART3,
BRMS1, MYH7, AKR1B10, LGALS3, CHST15, ITGB4, SH3GLB1, RAD51B, MALT1, BCL6B, CYP46A1, SCN3A, PAFAH1B3, MFN2, ST8SIA4, GMPPB, CORO2A, CRIM1, EML2, PALM2AKAP2, FRMD6, PTPRR, MT-CYB, SEMA3B, PDHA1,
NRP2, ALDH5A1, CSAD, DNAJA2, SLC39A10, DLAT, TREX1, AKR1C2, IFNA1, SLC22A12, LIPA, GINS1, ZNF286A, OLR1, ABCG5, C4B, MAP3K6, LSP1, TAGLN2, VAV2, DOCK8, PPID, PKIA, POLR3K, KNL1,
ARHGAP26, REV3L, GALNT10, EIF4EBP2, TLN2, ITIH1, COL15A1, MAGED2, SLC3A1, UQCRFS1, DUSP3, USP7, ERGIC2, FAM76B, RASA2, WDR47, RIMS3, ELP1, LAPTM4B, NSUN2, ZNF217, PAQR8, IGSF11, MAP4K5, TCIM,
USP53, EPC2, IL15RA, STMN3, PHF19, CHRM3, VPS52, NAA25, NFU1, MED18, CYP27A1, GCK, RGS3, KCNN2, AMACR, PRDX5, MRC1, ATP1B3, RAD23B, VDAC2, CDK2AP2, PNLIP, USP15, FAM111A, CTCF,
CBX7, MATN2, ME3, CPM, MFN1, KLHL21, ACAD9, FXYD1, FARSB, HMGN1, AIFM2, PDLIM3, EHD1, SCG5, DEPDC1B, PTER, ABHD14B, IL6R, FAAH, CALM3, HMBS, LRP2, SLCO2A1, H3-4, CD8A,
CAST, DIO3, WSB1, VTN, FAH, ZBTB20, CDADC1, MOG, KCMF1, RNF125, PCMT1, EVA1A, SYNM, RAB40B, TMCC3, MICB, MICA, UGGT2, NAPG, RAB2A, SLC26A11, NUDT9, HOMER3, PKDCC, SOX7,
SRPX2, VPS41, NUBPL, RBM47, CSGALNACT1, TMEM106C, BNC2, CD80, HSD3B2, XRCC4, TUBA1C, RBM25, RPA3, IER5L, HLA-C, TRPM4, CD81, SEC31A, SPINT2, MLEC, ABCF2, CARD10, TAF9B, MYO5B, PCSK5,
CDC42EP3, SERPINB5, RIN2, VHL, ERCC5, FLNA, LOXL2, TPO, ZFAND5, G2E3, SFXN2, LY6E, APOBEC3B, CCR2, CGB3, KITLG, ACOT1, FECH, CDCA5, ACOX2, SLC34A2, VCP, OXTR, SSTR2, TPD52,
GABBR2, SIK1, TUBB2B, CYB5B, LAMA3, FAM241A, SCD5, ANKRD50, SCRN2, KIZ, RETN, GATM, HEXB, F5, ST7, SYT5, NDEL1, MTM1, MOS, COL27A1, SMIM14, PSMG1, KRT6A, UBL3, RBKS,
LONP2, MFNG, LANCL1, GRM7, OSBPL10, FERMT1, NDUFA9, VRK2, FBXO3, VEZF1, OTULINL, SLC35G1, STAM2, MEP1B, S1PR5, ECI2, MIA, ANKRD28, STYX, UBE2E2, YIPF5, TAP2, CLMN, RFC2, NFYA,
CTBP2, MAP3K12, IL13RA2, ARHGEF2, VEGFB, CENPM, MAP2K7, PRPS1, RASSF4, CAP2, TRA2A, FBXO9, WNK1, HES5, HGD, PCLAF, CXXC5, NCALD, RIT1, HIBCH, TUFM, SRF, PYCR1, ACOT4, GNAI3,
GAS2, TSPAN7, RAD18, KNG1, DYNLL1, F10, JUP, GNAQ, FCGR2B, SMC2, TIA1, FAM3A, ADAMTS6, MISO1, ADCY6, KISS1, NMT2, BDH2, ARL4D, XPO1, STEAP1, PRDM1, ASGR1, IFI6, POLQ,
RAB20, ADRM1, FETUB, KALRN, UCK2, KLF12, PCP4L1, YPEL5, ACTG1, PROC, GLO1, KRT1, SOX17, PA2G4, ATG5, SIDT2, FAM149A, GTF2H4, BLOC1S6, CHIC2, SHOC2, ERO1B, ASH1L, CLN3, PLS1,
IRX1, EYA2, GMPPA, IGHM, RAB21, NT5C2, RBM17, TLE2, LRRC8C, NAV1, RASAL2, ATP5PB, GMPR, GPR88, BATF3, SLC10A1, ITGA4, BCLAF1, LAMB3, CRHR1, NQO2, FDXR, EAF2, SLC4A7, CSTA,
AVPI1, ABHD5, TRAF3, TRAF5, PLP1, GNAO1, ANKRD10, PAX8, KRT23, GNL3, LHFPL6, CRYM, CUL3, BBX, C6, ATG7, DECR2, DGCR6, SLITRK5, TRPM3, POLR1E, GLRA2, PIGH, CLIP3, ASB7,
ZCCHC14, WDR48, ZNRF3, THADA, PPP4R2, MTERF2, LIPC, PRSS8, ARRB2, NPR3, GRB2, CRTAP, ZCCHC24, ADCY1, SLC7A6, SLC35F2, SREK1, LRP6, CHRNA6, WDR3, HDAC7, CIB2, STEAP2, SUMF1, KDM5A,
PRPF40A, SLCO4C1, ARHGEF12, RBM4, SNAP23, LRPPRC, NANOS1, SLC6A18, AKAP8, WDR33, BICD2, RNMT, CLDN23, SRGAP2, LYPLAL1, YPEL3, NIN, CARHSP1, UBQLN1, CUX1, HHIP, CSTF3, KIF1A, FXYD3, TPR,
FLOT1, FNDC3B, ITGB3BP, TIPIN, GCKR, ACP3, MYO6, ITPR2, RBMS1, ARAF, CYP39A1, RAB3D, PLCB1, GABBR1, NOLC1, PRKAA2, CCR7, SELENBP1, TOP1, HOPX, UBE2L3, PRKAR1A, PPP1R3B, PSEN2, ARID5B,
TPMT, UBE2H, NDUFA7, MERTK, ESM1, ZYX, SLC41A2, FBXO5, HADHB, CSRP1, MYH10, ELOVL5, VPS13B, MCCC1, TEAD4, FGFR1OP2, CSRNP2, ULK2, HDAC9, NUP98, PEG10, GDPD1, OTX2, GALK2, EPHB3,
SAXO6, PARM1, KDM6A, ORAI1, QKI, TRIM13, SLC6A1, CDK5RAP2, KBTBD11, ABTB3, DEPDC7, RGS20, ACYP1, SLC2A8, MMP14, OXT, USP6NL, XIRP1, DENND1A, VTI1B, MRPS23, SLC68A1, ZNF385B, TAFA5, EIF3J,
NUP62CL, UROS, SLC35G2, MIMS1, SLC2A4RG, DNAJC8, CPNE4, CNIH3, PHF13, PRKG1, DHRS4, RPS6KA3, PPP3CB, ILF3, RAD54L, SSR3, TSLP, SLC7A8, TIMM10B, TFDP2, DDX21, ACTR3, FTCD, MARCKSL1, CRYL1,
SLC16A7, CACNA1D, DUSP14, NRTN, SPINK1, ALDH4A1, ACOT7, TNFRSF11A, CHRNA7, TRIM15, ZNF681, KLK3, PSMB4, PVR, SERPINC1, ADH4, GAS6, MTHFR, SIPA1L2, MPC2, TSPAN13, DCX, CBLL1, PCBP4, FASTK,
SCRN1, ITM2C, ITM2A, PTGES3, FIS1, AP3M1, S100A14, PLXNC1, UFM1, PURB, LAT2, PARPBP, HAX1, CD3E, EBI3, B3GNT5, VAMP4, ALPK2, SFXN3, FOLR2, NOD1, BBS9, CUL5, PGP, SMC6,
GPCPD1, NCOA4, SERPINI1, APOM, CAVIN2, LTBR, CDK5R1, PRKAB1, SYNJ2, CLIP1, F11R, TGFBI, CKS1B, EBP, SLC7A1, ALDH1B1, GRIN2C, CD69, HAS2, AVPR1A, PLAC9, USP12, RIPPLY3, MRPS14, ADNP2,
CSNK1G2, GPRIN3, FBXW2, LMAN2, NR1H4, RPL7L1, STMN4, XPO4, ZRANB1, PWWP3B, CYFIP2, VAV3, RNASEH2A, TSKU, KCNK1, DMAC2L, ATP5F1E, PDCD5, DDX5, MSLN, SLC19A2, HACL1, PLP2, KLKB1, TJP2,
SDCBP, GFRA2, CDH5, PCOLCE, ELOVL2, IL33, WNT10A, FANCL, NACA, MRPL19, PCDH18, PNPO, SKI, NIF3L1, EEA1, AHCTF1, DCAF8, MTFR1, CUX2, SLC30A10, DDX39B, MOXD1, SYTL2, FOXO4, SLC25A23,
EVI5, WWC1, MAGED1, NDUFA1, MID1, RALGAPA1, TRPC3, SMARCD2, TNRC6B, ATP6V0E2, TM6SF1, MBD4, BICD1, DEPDC1, NAA38, LAP3, FMO3, NCOA2, FGFR3, GJB1, NBL1, INMT, HNRNPA3, ADCY7, UBE2L6,
ATP5IF1, ABHD2, FXYD5, PLPP1, KNSTRN, IMPDH2, SEMA3C, ALDH9A1, EIF4B, TCOF1, RTN1, PSMD13, H1-2, CRADD, HERC5, CTBP1, ULK1, MRPL49, ZHX2, KPNA1, MGST2, CCNO, GSTO2, INPP5D, TTF2,
NPEPPS, EZH1, SP4, LPGAT1, SLC39A11, KIF2A, GTPBP4, WLS, CLEC11A, PJA2, SNRPA1, TNK2, RYBP, SEPTIN9, COL4A5, SRSF6, HDHD3, RALGPS2, TLE3, SLC25A19, SAA4, HNF1B, SERPINA7, ALG3, POU1F1,
SALL2, AAMDC, CLIC2, ALG9, OMA1, CCDC28A, SLC8A3, SS18L2, CORIN, TMC6, DDX23, NUDT15, ADCK5, CEP63, SIX3, THUMPD1, LRFN3, OLAH, MEX3C, CNOT3, WDSUB1, FASTKD5, PLA2G6, CDC34, HFE,
ARNT2, MAPK11, RAPGEF4, RPL31, FBLN2, MFAP4, CBLB, CLDN2, PLCB4, MYO5A, IFI27L2, GYG2, SNHG15, FAM124A, GABRB3, ERP29, TPM4, CYP51A1, PSMB6, LGMN, ALDH3B1, TM7SF2, ASL, ENG, LGALS8,
SFXN1, FDX1, FIGNL1, COL7A1, GDF10, CAPRIN1, IL16, GPSM2, MEIS1, ANAPC5, FCHSD2, SPATA7, PRKCSH, SMAD9, CMTM6, SMYD3, HSPB3, FZD8, BMP2K, PPFIBP2, USPL1, ZFR, RNASE1, GNAL, HIPK3,
UBE2K, SLC15A4, PEX19, BTC, HEATR1, PPM1G, ABR, TMEM43, APH1B, CD2AP, PTGER3, PECR, LRAT, PPIB, GNA13, TSC1, RPS3A, PTH1R, RNF170, POGK, DOCK1, DCTN6, SIAH1, COQ4, SNAPC5,
CCDC25, FCF1, PIN4, EPN3, IRX2, SUGP2, ZFAND3, ATOH8, NUDT18, PFDN4, SLC2A13, ADCK2, CTR9, PDE6D, DNM3, NDRG3, MAPKAP1, TBC1D7, LSM10, DYNLRB1, BTBD3, FBL, ART3, HAGH, XRCC2,
MMAB, AGPS, GPC4, DAAM1, CHSY1, SERPINA5, KRT16, NAV3, HDLBP, MCTP1, NDC1, SLC27A3, RHBDF1, ATL2, POLH, PPP5C, CENPH, SNTG2, CHTF18, KCNJ4, AGTPBP1, HOMER2, AGTRAP, GASK1B, BBS4,
PPP1CC, COL13A1, TSPAN5, SLC1A6, HSD17B12, CCN3, CCL8, CARS1, PYGL, SERPINA1, CTRB1, IGSF1, SFRP4, RNF128, SLC32A1, HCRT, TOB2, RNF19B, PDCD2, DLG5, ARMCX3, CD302, NFE2, TMED10, RPL37,
CTPS2, TSC22D2, SGK3, PNISR, IFNAR2, ROBO1, UCN, CYB5R1, SMOC1, ATP5MG, FEZ1, FNTA, MFSD2A, SMARCA5, MORF4L2, HTRA3, CALM2, NPY1R, ELL2, ANK3, PBX1, CLCN3, EIF1, HAO2, CCDC186,
PLEKHJ1, RAB9B, FBXL18, RNF130, EPB41L1, EPB41L5, SKA2, ELAC2, TSR1, DIS3, VWA1, DUOX1, LEPROT, ACD, APOL1, EVC, PIF1, CBR4, AP3S2, ABCA2, ABI3BP, NUDCD2, TASOR, MCOLN3, SLC39A9,
AQR, UTP15, RPTOR, TANC2, MIR26B, CCDC93, CREB3L4, LRRCC1, OVOL1, NUB1, RBM4B, ARHGAP19, SCAMP2, RGMB, MRTFA, MAGEA6, PUM3, WNT4, ACE, C1QB, SLCO1B1, GSTM4, AGXT, ACTN1, CXADR,
STAT5B, INHA, CAV2, IL10RA, RPLP0, MBL2, HEY1, NDUFA13, RCC1, SDHD, LTBP2, MTCH2, ZFHX4, AQP11, CD58, SEC14L1, ARIH1, ABCD2, DNAJB5, WNT5B, SESN3, ARRDC4, ATP1B2, NEAT1, CD200,
STK17A, STAU2, CSDE1, FAIM, MRAS, SLC13A3, KRT7, INCENP, FSTL1, SLCO1B3, KCNQ1, SLC31A1, LHPP, KLHL14, NKIRAS1, PWP2, TSPYL2, ZNF593, MAD2L2, MIR150, CDKN2AIP, HELQ, NSD3, TMEM204, NEK9,
ZHX1, TBPL1, SLC24A2, USP33, MAN2B2, PRXL2A, IGDCC4, TMSB15A, ZC2HC1A, WNT9A, ZNF395, P3H2, NELFA, EMC9, MYO9A, GPAA1, AFMID, MTA3, TDRD3, PMF1, PDIA2, FIP1L1, SOX8, SRSF4, RBM34,
RBBP5, PEX7, SNX25, ACP6, NHLRC2, HDGFL3, SMC5, FAM13B, NCOA1, PDK3, NMI, ZFHX3, PLCD1, JARID2, RBM24, DAB1, SMAD5, GMDS, CKAP2L, PAIP1, GRM2, SRPRB, RETREG1, JDP2, CELF1,
SACK1D, SUCLA2, OAS2, MBD2, CLIP4, DTX4, SEPTIN11, SCAMP1, SEPHS1, ASRGL1, PARVA, LXN, ASPA, KPNB1, H2AC6, TP73, GDA, PPM1D, PALLD, LHCGR, RBL2, NKAIN2, WDR17, PRAG1, ZNF146,
GON4L, C8orf58, DDX39A, NFXL1, TENM1, AMBRA1, CCDC125, SPAG7, HSH2D, ISYNA1, PRDX4, RHOC, TRAF6, PPP1R10, GBE1, PTPRD, BGN, FLRT2, GTF2H1, CTSZ, BPTF, BMP5, NDUFS5, THPO, GPATCH4,
CYP4F2, ADD1, PIM3, G3BP1, EPHA4, NIPBL, TMED5, PALS2, NPTX2, TMEM140, BACH2, FCGRT, GCAT, CREBRF, PHAX, CDC42EP4, LSM5, FXR2, TPCN1, GLOD4, CUEDC2, AKIRIN2, RREB1, CCDC51, ACTR1A,
MRTO4, GABPB2, FER, CNST, SLFN5, TAF5L, RASIP1, LARP4B, DLL4, LCOR, NCBP1, QTRT1, IYD, AKAP7, MICAL1, PEX1, FIG4, ANKHD1, NPNT, TMEM42, ZMYM6, CLDN12, GPC6, NADK2, RXRB,
GATA4, DST, HDAC2, NCAPG2, EGLN1, MED1, NOCT, PVALB, GABRA2, TP63, KIF11, PTPN13, MTARC1, INPP1, LRP4, DNAJC10, GLRX3, TOMM40, TUBA8, KCNK5, CDCA7L, PIK3C2A, COL5A3, JMJD1C, CLEC2D,
LGR5, GNAT1, ENAH, RBM14, TBX21, FAM162A, FURIN, SH3BP5, MAGI1, ZC3HAV1, SLC4A4, EDN3, AS3MT, ATP8B1, FOXA1, SOX2, UGT2B17, PRKDC, CIB1, PABIR2, HSPA14, DYNC2LI1, RGS13, MANSC1, SETMAR,
IGKC, LCP2, KLHL29, ELMOD3, SETD6, STRN, UBASH3B, TP53TG1, MRPL24, CUBN, MDFIC, OLIG2, QARS, SLC5A7, HINT3, MRPL1, EID3, NOP16, TTC7B, PCMTD2, ASB1, USP47, BCCIP, MT-CO3, ARPP19,
ARL4A, DDX6, ITPKA, MPZ, TFR2, PARP14, GOSR2, PDLIM5, MCCC2, KDELR2, TGOLN2, RHOBTB3, PLEKHA6, IFRD2, MYOG, CCR5, NNAT, CAVIN1, ALPI, ITGB6, PAFAH1B1, SLC37A4, PHEX, ESPL1, NSDHL,
CHRM1, COL9A3, DCAF4, ROBO3, IFT46, NOL4L, TTLL10, TRNT1, ADAMTSL1, CDC40, COLGALT2, RTCB, CCDC15, NINL, ELOVL4, SLC9D1, FHIT, CCN5, P2RY2, RPS19, SCN10A, SCN1A, CTSE, WDR1, HDAC6,
OMD, SLIT3, NPL, SPAG9, LGALS7, CHD2, AMD1, H2BC4, NEU1, PAX3, TRIM63, USP1, SELENOM, NTS, RLF, EPB41L3, SOS2, CDK20, KIF3B, MYF5, RND2, LPAR6, CARD6, SPTLC3, DSPP,
MIR20B, SRP68, PPP2R3A, CACNB4, TMEM63A, VANGL2, CUTC, OPN3, METTL1, TEX261, TSPAN3, CYP4F3, CITED1, WDR19, GTF2H2, RABGEF1, RNF19A, FZD3, GNPTAB, USP32, GRWD1, ANKRD46, SPEN, NRDC, DNASE2,
THRAP3, NIBAN2, E2F6, PRR13, METTL3, ARL8B, ASB9, IKBIP, RCAN3, APOC1, NCAPH, ITGA2B, CRABP1, CALCRL, MYOD1, CYP2J2, BTF3, PIAS1, FXYD2, ANK2, PMVK, GTPBP2, NAB1, ST14, SMPDL3A,
TINF2, CXCL16, PRKCQ, MAPK7, RXRG, SFRP1, TBXAS1, TLR3, C5, UGDH, COX7A2L, F2RL3, NDUFA10, CRIPTO, RAPGEF5, BPNT2, LIN7C, CDH16, FOXJ2, PLSCR3, NPAT, STAB2, FBXL5, FSTL3, RAD1,
ZFX, FBXL4, TXNDC16, EXOC4, FAM110C, TSHZ2, PCGF5, TBC1D8B, MFAP5, TMEM177, NRAP, SUZ12, CPNE3, SCG3, NDUFS7, LRP10, LRP11, UTP20, MOB3B, TRMT6, STK24, SH3BP4, ATG3, MLX, KBTBD7,
PROSER2, TMED6, MCF2, IQCB1, SUMF2, SDK1, PDZK1, RCCD1, ANTKMT, VIPAS39, TNRC6C, MIRLET7E, ASPHD1, TAF1A, ZNF521, CPEB4, DAG1, ERCC6, LRP5, MYCBP2, SNCG, CAV3, ACAN, DYRK2, LYPLA1,
ATP5MC3, HMGN3, ZWILCH, HIBADH, OGN, EDEM1, SERP1, COX7B, ARF6, S1PR3, TBXA2R, NOX1, XPC, NAT2, AP1S1, EGR4, ASCL1, ATP6V1B2, NDUFAB1, PDE4A, CBX3, SLC6A12, PSMA7, TMEM158, TARDBP,
UTRN, HIVEP2, NGEF, HPX, LIG3, NDUFB5, SH3GL2, CES3, MAL, VPS13D, HLA-G, NAPEPLD, CD27, MTPN, DNPEP, HCFC1R1, VARS2, EMX2, ZC3H13, REC8, ECE2, PSPC1, TULP3, AKR1A1, ATP6V0B,
AHSA2P, GREM2, GTF2A1, NRG4, OPHN1, CCDC90B, MDN1, MTHFD2L, PKN2, RPL39, SENP6, NOL8, RAB1A, CTHRC1, CEP68, RCOR1, SPSB2, FIGN, CGNL1, TRIP10, IL17A, ABLIM1, AADAT, TMED2, SMAD6,
RARRES2, PPRC1, PLXNA2, SARDH, ADAMTS5, OAS1, MBD1, SLC12A3, CDT1, CIDEA, MLH1, TIMM44, SYT3, MIR210, PPIE, PSMG2, ALKBH2, ZNF622, RSPRY1, ACBD7, MIR204, RABL6, ZBED1, MARVELD3, ZNF45

Gene set: Neurotoxicity Syndromes
Link: http://ctdbase.org/detail.go?type=disease&acc=MESH:D020258
